# nicotine degradation II

Organism: Mus musculus
Source: MouseCyc, ConsensusPathDB

Genes (57):
Aox1 Cyp19a1 Cyp1a1 Cyp1a2 Cyp1b1 Cyp2a12 Cyp2a4 Cyp2a5 Cyp2b10 Cyp2b19 Cyp2b9 Cyp2c23 Cyp2c29 Cyp2c37 Cyp2c38 Cyp2c39 Cyp2c40 Cyp2c50 Cyp2c54 Cyp2c55 Cyp2c65 Cyp2c70 Cyp2d10 Cyp2d11 Cyp2d26
Cyp2d9 Cyp2e1 Cyp2j5 Cyp2j6 Cyp2s1 Cyp2u1 Cyp3a11 Cyp3a13 Cyp3a16 Cyp3a25 Cyp3a41a Cyp3a41b Cyp4a12a Cyp4b1 ENSMUSG00000116063 Fmo1 Fmo2 Fmo3 Fmo4 Fmo5 Fmo6 Fmo9 Inmt Ugt1a1 Ugt1a6a
Ugt1a7c Ugt1a9 Ugt2b1 Ugt2b35 Ugt2b5 Ugt3a1 Ugt3a2
